Organism: Bos taurus
Source: Gene Ontology annotations
Aspect: biological process
Evidence codes: IBA biological aspect of ancestor; IEA electronic annotation; ISA sequence alignment; ISS sequence or structural similarity

Genes annotated directly (6):
- F2RL1 (F2R like trypsin receptor 1): involved in, IEA; ISS
- FKBP1B (FKBP prolyl isomerase 1B): involved in, ISA PMID:12508222
- CCR8 (C-C motif chemokine receptor 8): involved in, IEA; IBA
- TAC1 (tachykinin precursor 1): involved in, ISS; IBA; IEA
- F2R (coagulation factor II thrombin receptor): involved in, ISS; IEA
- AGTR1 (angiotensin II receptor type 1): involved in, IBA; IEA

Genes annotated directly: involved in, IBA (31):
ADRA1B, CCR6, OXTR, CXCR1, ACKR4, AVPR1A, PTGER2, LOC529196, GPR33, ADRA1D, TBXA2R, CCR7, PTGER4, CXCR3, PTGER1, CCR3, AVPR2, CX3CR1, PTGDR, XCR1, PTGFR, CXCR4, CXCR5, AVPR1B, PTGER3,
ACKR2, CCRL2, CCR5, PTGIR, ADRA1A, CMKLR1

Genes annotated directly: involved in, IEA (12):
- ADCY5 (adenylate cyclase 5)
- CACNA1A (calcium voltage-gated channel subunit alpha1 A)
- CCL2 (chemokine (C-C motif) ligand 2)
- CXCL17 (C-X-C motif chemokine ligand 17)
- GALR1 (galanin receptor 1)
- GALR2 (galanin receptor 2)
- GPER1 (G protein-coupled estrogen receptor 1)
- HRH4 (histamine receptor H4)
- KNG1 (kininogen 1)
- NPY (neuropeptide Y)
- PLCZ1 (phospholipase C zeta 1)
- SWAP70 (switching B cell complex subunit SWAP70)

Genes annotated directly: involved in, ISS (7):
SLC8A1, ADCYAP1, CCKBR, CD36, ESR1, SELENOT, GHRL

Further genes annotated to more specific terms (2):
RYR2, P2RX4

GO term: positive regulation of cytosolic calcium ion concentration
Any process that increases the concentration of calcium ions in the cytosol.
Identifier: GO:0007204
Synonyms: cytosolic calcium ion concentration elevation; elevation of calcium ion concentration in cytosol; elevation of cytosolic calcium ion concentration
Parent terms: is a regulation of biological quality
Child terms with annotated genes: positive regulation of calcium ion transport into cytosol (1); calcium ion transport into cytosol (1); positive regulation of cytosolic calcium ion concentration involved in egg activation (1)
